Organism: Mus musculus
Source: miEAA, miRPathDB GO Biological process mature

microRNAs (11):
- mmu-miR-135b-5p
- mmu-miR-23b-3p
- mmu-miR-449b
- mmu-miR-34c-5p
- mmu-miR-511-5p
- mmu-miR-532-5p
- mmu-miR-23a-3p
- mmu-miR-449c-5p
- mmu-miR-582-5p
- mmu-miR-135a-5p
- mmu-miR-449a-5p

microRNA set: transcription initiation from RNA polymerase II promoter
